# spondylocostal dysostosis 7

Organism: Danio rerio
Source: Alliance of Genome Resources disease annotations
Evidence codes: IEA electronic annotation

A spondylocostal dysostosis characterized by severe rib and vertebral malformations, which may result in lethal respiratory compromise that has material basis in homozygous mutation in the DMRT2 gene on chromosome 9p24.

Associated genes (2):
- dmrt2b (doublesex and mab-3 related transcription factor 2b): implicated via orthology, IEA based on DMRT2 (Hsa)
- dmrt2a (doublesex and mab-3 related transcription factor 2a): implicated via orthology, IEA based on DMRT2 (Hsa)

Identifier: DOID:0061255
Synonyms: SCDO7; SPONDYLOCOSTAL DYSOSTOSIS 7, AUTOSOMAL RECESSIVE
Parent terms: is a Spondylocostal Dysostosis, Autosomal Recessive
